Relations of Homo sapiens ZDHHC8 in MSigDB transcription factor motif sets, through Pathway Commons

ZDHHC8 has its expression controlled by ATF3; PAX4; REL; RELA; STAT4; STAT6; ZEB1.